Transcription factor: ESR1 (estrogen receptor 1)
Species: Homo sapiens
Database: TransmiR v3, ChIP-seq

Level 1: binding at a predicted promoter (644):
hsa-mir-1-2, hsa-mir-10226, hsa-mir-10392, hsa-mir-10393, hsa-mir-10394, hsa-mir-10395, hsa-mir-10396a, hsa-mir-10396b, hsa-mir-10397, hsa-mir-10398, hsa-mir-10399, hsa-mir-10400, hsa-mir-10401, hsa-mir-10522, hsa-mir-10523, hsa-mir-10525, hsa-mir-10526, hsa-mir-10a, hsa-mir-11181, hsa-mir-11399, hsa-mir-11401, hsa-mir-1179, hsa-mir-1182, hsa-mir-1184-1, hsa-mir-1184-2,
hsa-mir-1184-3, hsa-mir-1185-1, hsa-mir-1185-2, hsa-mir-1193, hsa-mir-1197, hsa-mir-1205, hsa-mir-1208, hsa-mir-12113, hsa-mir-12114, hsa-mir-12115, hsa-mir-12117, hsa-mir-12118, hsa-mir-12119, hsa-mir-12121, hsa-mir-12122, hsa-mir-12124, hsa-mir-12125, hsa-mir-12126, hsa-mir-12127, hsa-mir-12128, hsa-mir-12129, hsa-mir-12130, hsa-mir-12132, hsa-mir-12133, hsa-mir-12135,
hsa-mir-12136, hsa-mir-122, hsa-mir-1225, hsa-mir-122b, hsa-mir-1231, hsa-mir-1234, hsa-mir-124-3, hsa-mir-1243, hsa-mir-1244-4, hsa-mir-1245b, hsa-mir-1250, hsa-mir-1252, hsa-mir-1256, hsa-mir-1258, hsa-mir-125b-1, hsa-mir-126, hsa-mir-1260a, hsa-mir-1263, hsa-mir-1264, hsa-mir-1267, hsa-mir-1268a, hsa-mir-127, hsa-mir-1270, hsa-mir-1271, hsa-mir-1272,
hsa-mir-1275, hsa-mir-128-2, hsa-mir-1283-1, hsa-mir-1285-2, hsa-mir-129-2, hsa-mir-1298, hsa-mir-1301, hsa-mir-1302-1, hsa-mir-1302-10, hsa-mir-1302-2, hsa-mir-1302-3, hsa-mir-1302-5, hsa-mir-1302-6, hsa-mir-1302-7, hsa-mir-1302-9, hsa-mir-132, hsa-mir-1323, hsa-mir-133a-1, hsa-mir-133b, hsa-mir-134, hsa-mir-135a-1, hsa-mir-137, hsa-mir-138-1, hsa-mir-142, hsa-mir-1469,
hsa-mir-146b, hsa-mir-1470, hsa-mir-150, hsa-mir-151b, hsa-mir-152, hsa-mir-153-1, hsa-mir-1538, hsa-mir-181a-1, hsa-mir-181b-1, hsa-mir-181c, hsa-mir-181d, hsa-mir-184, hsa-mir-1843, hsa-mir-188, hsa-mir-190a, hsa-mir-190b, hsa-mir-1910, hsa-mir-1911, hsa-mir-1912, hsa-mir-1915, hsa-mir-192, hsa-mir-194-1, hsa-mir-194-2, hsa-mir-195, hsa-mir-197,
hsa-mir-1976, hsa-mir-199a-2, hsa-mir-202, hsa-mir-203b, hsa-mir-204, hsa-mir-205, hsa-mir-2052, hsa-mir-2054, hsa-mir-208a, hsa-mir-211, hsa-mir-2114, hsa-mir-212, hsa-mir-214, hsa-mir-215, hsa-mir-219a-1, hsa-mir-2392, hsa-mir-23a, hsa-mir-24-2, hsa-mir-2682, hsa-mir-26a-1, hsa-mir-27a, hsa-mir-296, hsa-mir-298, hsa-mir-299, hsa-mir-300,
hsa-mir-3059, hsa-mir-3065, hsa-mir-3074, hsa-mir-3116-2, hsa-mir-3124, hsa-mir-3129, hsa-mir-3130-1, hsa-mir-3131, hsa-mir-3141, hsa-mir-3143, hsa-mir-3145, hsa-mir-3147, hsa-mir-3148, hsa-mir-3150b, hsa-mir-3151, hsa-mir-3155b, hsa-mir-3156-2, hsa-mir-3156-3, hsa-mir-3158-2, hsa-mir-3159, hsa-mir-3161, hsa-mir-3166, hsa-mir-3167, hsa-mir-3168, hsa-mir-3174,
hsa-mir-3179-2, hsa-mir-3179-3, hsa-mir-3180-1, hsa-mir-3180-2, hsa-mir-3180-3, hsa-mir-3180-4, hsa-mir-3180-5, hsa-mir-3182, hsa-mir-3183, hsa-mir-3185, hsa-mir-3187, hsa-mir-3188, hsa-mir-3190, hsa-mir-3195, hsa-mir-3199-1, hsa-mir-3202-1, hsa-mir-3202-2, hsa-mir-320b-1, hsa-mir-320e, hsa-mir-323a, hsa-mir-323b, hsa-mir-325, hsa-mir-329-1, hsa-mir-329-2, hsa-mir-330,
hsa-mir-335, hsa-mir-337, hsa-mir-338, hsa-mir-342, hsa-mir-346, hsa-mir-34b, hsa-mir-34c, hsa-mir-3529, hsa-mir-362, hsa-mir-3622a, hsa-mir-3622b, hsa-mir-3648-1, hsa-mir-3648-2, hsa-mir-3649, hsa-mir-3650, hsa-mir-3660, hsa-mir-3661, hsa-mir-3663, hsa-mir-3665, hsa-mir-3666, hsa-mir-3670-1, hsa-mir-3670-2, hsa-mir-3670-3, hsa-mir-3670-4, hsa-mir-3674,
hsa-mir-3678, hsa-mir-3685, hsa-mir-3686, hsa-mir-3688-1, hsa-mir-369, hsa-mir-3714, hsa-mir-371b, hsa-mir-374a, hsa-mir-374b, hsa-mir-376a-1, hsa-mir-376a-2, hsa-mir-376b, hsa-mir-376c, hsa-mir-378d-1, hsa-mir-378h, hsa-mir-378i, hsa-mir-379, hsa-mir-380, hsa-mir-381, hsa-mir-382, hsa-mir-384, hsa-mir-3908, hsa-mir-3911, hsa-mir-3913-1, hsa-mir-3913-2,
hsa-mir-3914-1, hsa-mir-3919, hsa-mir-3925, hsa-mir-3926-1, hsa-mir-3926-2, hsa-mir-3927, hsa-mir-3928, hsa-mir-3934, hsa-mir-3943, hsa-mir-3972, hsa-mir-409, hsa-mir-410, hsa-mir-411, hsa-mir-412, hsa-mir-421, hsa-mir-422a, hsa-mir-4251, hsa-mir-4252, hsa-mir-4253, hsa-mir-4254, hsa-mir-4256, hsa-mir-4260, hsa-mir-4261, hsa-mir-4266, hsa-mir-4267,
hsa-mir-4268, hsa-mir-4269, hsa-mir-4271, hsa-mir-4277, hsa-mir-4279, hsa-mir-4282, hsa-mir-4284, hsa-mir-4289, hsa-mir-4290, hsa-mir-4291, hsa-mir-4293, hsa-mir-4294, hsa-mir-4297, hsa-mir-4298, hsa-mir-4299, hsa-mir-4301, hsa-mir-4302, hsa-mir-4309, hsa-mir-431, hsa-mir-4313, hsa-mir-4316, hsa-mir-4319, hsa-mir-4321, hsa-mir-4322, hsa-mir-4324,
hsa-mir-4325, hsa-mir-4328, hsa-mir-433, hsa-mir-4421, hsa-mir-4425, hsa-mir-4426, hsa-mir-4429, hsa-mir-4435-2, hsa-mir-4436a, hsa-mir-4437, hsa-mir-4442, hsa-mir-4443, hsa-mir-4446, hsa-mir-4455, hsa-mir-4460, hsa-mir-4463, hsa-mir-4464, hsa-mir-4465, hsa-mir-4466, hsa-mir-4468, hsa-mir-4471, hsa-mir-4472-1, hsa-mir-4472-2, hsa-mir-4476, hsa-mir-4477a,
hsa-mir-4477b, hsa-mir-4478, hsa-mir-448, hsa-mir-4481, hsa-mir-4483, hsa-mir-4486, hsa-mir-4488, hsa-mir-4489, hsa-mir-4492, hsa-mir-4494, hsa-mir-4495, hsa-mir-4496, hsa-mir-4497, hsa-mir-4501, hsa-mir-4502, hsa-mir-4505, hsa-mir-4507, hsa-mir-4508, hsa-mir-4513, hsa-mir-4514, hsa-mir-4516, hsa-mir-4518, hsa-mir-4520-1, hsa-mir-4520-2, hsa-mir-4521,
hsa-mir-4527, hsa-mir-4529, hsa-mir-4530, hsa-mir-4531, hsa-mir-4536-2, hsa-mir-4537, hsa-mir-4538, hsa-mir-4539, hsa-mir-4540, hsa-mir-4632, hsa-mir-4636, hsa-mir-4638, hsa-mir-4643, hsa-mir-4645, hsa-mir-4648, hsa-mir-4652, hsa-mir-4656, hsa-mir-466, hsa-mir-4660, hsa-mir-4661, hsa-mir-4662b, hsa-mir-4666b, hsa-mir-4670, hsa-mir-4674, hsa-mir-4675,
hsa-mir-4678, hsa-mir-4681, hsa-mir-4683, hsa-mir-4686, hsa-mir-4692, hsa-mir-4696, hsa-mir-4697, hsa-mir-4699, hsa-mir-4704, hsa-mir-4708, hsa-mir-4710, hsa-mir-4712, hsa-mir-4713, hsa-mir-4715, hsa-mir-4716, hsa-mir-4734, hsa-mir-4736, hsa-mir-4737, hsa-mir-4739, hsa-mir-4740, hsa-mir-4746, hsa-mir-4754, hsa-mir-4757, hsa-mir-4764, hsa-mir-4767,
hsa-mir-4776-1, hsa-mir-4788, hsa-mir-4790, hsa-mir-4793, hsa-mir-4801, hsa-mir-4803, hsa-mir-483, hsa-mir-485, hsa-mir-486-1, hsa-mir-486-2, hsa-mir-487a, hsa-mir-487b, hsa-mir-489, hsa-mir-494, hsa-mir-495, hsa-mir-497, hsa-mir-498, hsa-mir-499b, hsa-mir-5002, hsa-mir-5004, hsa-mir-500a, hsa-mir-500b, hsa-mir-501, hsa-mir-502, hsa-mir-504,
hsa-mir-508, hsa-mir-5087, hsa-mir-5092, hsa-mir-5093, hsa-mir-512-1, hsa-mir-512-2, hsa-mir-515-1, hsa-mir-515-2, hsa-mir-517a, hsa-mir-517c, hsa-mir-5186, hsa-mir-5188, hsa-mir-518a-2, hsa-mir-518c, hsa-mir-5191, hsa-mir-5196, hsa-mir-5197, hsa-mir-519a-1, hsa-mir-519c, hsa-mir-519e, hsa-mir-520a, hsa-mir-520e, hsa-mir-520f, hsa-mir-520h, hsa-mir-521-1,
hsa-mir-522, hsa-mir-524, hsa-mir-526b, hsa-mir-532, hsa-mir-539, hsa-mir-541, hsa-mir-543, hsa-mir-544a, hsa-mir-545, hsa-mir-548a-2, hsa-mir-548ag-1, hsa-mir-548ag-2, hsa-mir-548ai, hsa-mir-548aj-2, hsa-mir-548ak, hsa-mir-548ao, hsa-mir-548ap, hsa-mir-548aq, hsa-mir-548ax, hsa-mir-548ay, hsa-mir-548d-2, hsa-mir-548f-3, hsa-mir-548h-2, hsa-mir-548h-5, hsa-mir-548o,
hsa-mir-548q, hsa-mir-548u, hsa-mir-548v, hsa-mir-548x, hsa-mir-548x-2, hsa-mir-548z, hsa-mir-550b-1, hsa-mir-550b-2, hsa-mir-552, hsa-mir-5571, hsa-mir-5580, hsa-mir-5586, hsa-mir-5589, hsa-mir-5590, hsa-mir-563, hsa-mir-568, hsa-mir-5680, hsa-mir-5684, hsa-mir-5689, hsa-mir-5692c-2, hsa-mir-5693, hsa-mir-5694, hsa-mir-5696, hsa-mir-5698, hsa-mir-570,
hsa-mir-5700, hsa-mir-5703, hsa-mir-5704, hsa-mir-5705, hsa-mir-5707, hsa-mir-5708, hsa-mir-5787, hsa-mir-587, hsa-mir-592, hsa-mir-598, hsa-mir-602, hsa-mir-604, hsa-mir-606, hsa-mir-6068, hsa-mir-6069, hsa-mir-6072, hsa-mir-6073, hsa-mir-6076, hsa-mir-6077, hsa-mir-6080, hsa-mir-6082, hsa-mir-6083, hsa-mir-6089-1, hsa-mir-6090, hsa-mir-6126,
hsa-mir-6129, hsa-mir-6131, hsa-mir-6132, hsa-mir-615, hsa-mir-617, hsa-mir-618, hsa-mir-639, hsa-mir-642a, hsa-mir-642b, hsa-mir-645, hsa-mir-646, hsa-mir-649, hsa-mir-6499, hsa-mir-6500, hsa-mir-651, hsa-mir-6510, hsa-mir-6511a-2, hsa-mir-6511a-4, hsa-mir-6529, hsa-mir-653, hsa-mir-654, hsa-mir-655, hsa-mir-656, hsa-mir-657, hsa-mir-660,
hsa-mir-661, hsa-mir-662, hsa-mir-663a, hsa-mir-663b, hsa-mir-665, hsa-mir-668, hsa-mir-670, hsa-mir-6715b, hsa-mir-6718, hsa-mir-6724-1, hsa-mir-6724-2, hsa-mir-6724-3, hsa-mir-6724-4, hsa-mir-6731, hsa-mir-675, hsa-mir-6756, hsa-mir-6765, hsa-mir-6770-2, hsa-mir-6774, hsa-mir-6787, hsa-mir-6788, hsa-mir-6792, hsa-mir-6795, hsa-mir-6796, hsa-mir-6813,
hsa-mir-6821, hsa-mir-6859-2, hsa-mir-6859-4, hsa-mir-6863, hsa-mir-6867, hsa-mir-6881, hsa-mir-7-2, hsa-mir-711, hsa-mir-7112, hsa-mir-7151, hsa-mir-7152, hsa-mir-7153, hsa-mir-7155, hsa-mir-7156, hsa-mir-7159, hsa-mir-7162, hsa-mir-718, hsa-mir-758, hsa-mir-759, hsa-mir-764, hsa-mir-770, hsa-mir-7844, hsa-mir-7845, hsa-mir-7846, hsa-mir-7847,
hsa-mir-7850, hsa-mir-7855, hsa-mir-7973-1, hsa-mir-7973-2, hsa-mir-7975, hsa-mir-7977, hsa-mir-7978, hsa-mir-8058, hsa-mir-8059, hsa-mir-8062, hsa-mir-8065, hsa-mir-8067, hsa-mir-8068, hsa-mir-8069-1, hsa-mir-8069-2, hsa-mir-8070, hsa-mir-8071-1, hsa-mir-8071-2, hsa-mir-8076, hsa-mir-8078, hsa-mir-8079, hsa-mir-8082, hsa-mir-8083, hsa-mir-8087, hsa-mir-8089,
hsa-mir-885, hsa-mir-887, hsa-mir-889, hsa-mir-9-1, hsa-mir-9-2, hsa-mir-9-3, hsa-mir-934, hsa-mir-936, hsa-mir-938, hsa-mir-944, hsa-mir-9718, hsa-mir-9851, hsa-mir-9898, hsa-mir-9899, hsa-mir-9900, hsa-mir-9902-1, hsa-mir-9902-2, hsa-mir-9903, hsa-mir-9986

Level 2: binding at a promoter supported by high-throughput data (885):
hsa-mir-429, hsa-mir-128-1, hsa-mir-3940, hsa-mir-652, hsa-mir-32, hsa-mir-8057, hsa-mir-4506, hsa-mir-4459, hsa-mir-4658, hsa-mir-1203, hsa-mir-1255b-2, hsa-mir-581, hsa-mir-6892, hsa-mir-2355, hsa-mir-1248, hsa-mir-6782, hsa-mir-1204, hsa-mir-6766, hsa-mir-611, hsa-mir-4474, hsa-mir-6735, hsa-mir-19a, hsa-mir-6868, hsa-mir-4467, hsa-mir-4422,
hsa-mir-1289-1, hsa-mir-548e, hsa-mir-183, hsa-mir-548aw, hsa-mir-4677, hsa-mir-4469, hsa-mir-4802, hsa-mir-6851, hsa-mir-6852, hsa-mir-6761, hsa-mir-8055, hsa-mir-3618, hsa-mir-30c-1, hsa-mir-6828, hsa-mir-6880, hsa-mir-626, hsa-mir-6882, hsa-mir-7-3, hsa-mir-548a-3, hsa-mir-6757, hsa-mir-92a-1, hsa-mir-7853, hsa-mir-6070, hsa-let-7a-1, hsa-mir-6755,
hsa-mir-218-2, hsa-mir-3125, hsa-mir-7107, hsa-mir-5001, hsa-mir-4798, hsa-mir-4307, hsa-mir-762, hsa-mir-5695, hsa-mir-6797, hsa-mir-582, hsa-mir-7114, hsa-mir-4439, hsa-mir-4663, hsa-mir-3658, hsa-mir-634, hsa-mir-3134, hsa-mir-4315-1, hsa-let-7e, hsa-mir-6769b, hsa-mir-1233-2, hsa-mir-181b-2, hsa-mir-558, hsa-mir-218-1, hsa-mir-15b, hsa-mir-4741,
hsa-mir-933, hsa-mir-3115, hsa-mir-3193, hsa-mir-588, hsa-mir-664a, hsa-mir-5192, hsa-mir-3176, hsa-mir-5000, hsa-mir-3177, hsa-mir-6809, hsa-mir-193b, hsa-mir-3613, hsa-mir-4733, hsa-mir-153-2, hsa-mir-623, hsa-mir-6890, hsa-mir-3150a, hsa-mir-1908, hsa-mir-3158-1, hsa-mir-6740, hsa-mir-5194, hsa-mir-4763, hsa-mir-3184, hsa-mir-7108, hsa-mir-4775,
hsa-mir-3938, hsa-mir-326, hsa-mir-6849, hsa-mir-4444-1, hsa-mir-7110, hsa-mir-4308, hsa-mir-1273d, hsa-mir-378g, hsa-mir-6862-1, hsa-mir-3178, hsa-mir-4700, hsa-mir-6512, hsa-mir-4756, hsa-mir-423, hsa-mir-16-1, hsa-mir-140, hsa-mir-6799, hsa-mir-3671, hsa-mir-4482, hsa-mir-3921, hsa-mir-4458, hsa-mir-449c, hsa-mir-553, hsa-mir-107, hsa-mir-365a,
hsa-mir-1913, hsa-mir-4684, hsa-mir-1289-2, hsa-mir-6780b, hsa-mir-454, hsa-mir-4698, hsa-mir-6789, hsa-mir-4794, hsa-mir-4315-2, hsa-mir-6850, hsa-mir-5582, hsa-mir-125b-2, hsa-mir-7111, hsa-mir-550a-1, hsa-mir-629, hsa-mir-1825, hsa-mir-5706, hsa-mir-5189, hsa-mir-1244-1, hsa-mir-4690, hsa-mir-554, hsa-mir-193a, hsa-mir-148b, hsa-mir-4312, hsa-mir-30e,
hsa-mir-6754, hsa-mir-4641, hsa-mir-7161, hsa-mir-4724, hsa-mir-6806, hsa-mir-20a, hsa-mir-29a, hsa-mir-5090, hsa-mir-4766, hsa-mir-6751, hsa-mir-378j, hsa-mir-1294, hsa-mir-4721, hsa-mir-3611, hsa-mir-6770-3, hsa-mir-105-2, hsa-mir-1236, hsa-mir-4657, hsa-mir-4709, hsa-mir-3620, hsa-mir-4512, hsa-mir-548l, hsa-mir-643, hsa-mir-548al, hsa-mir-940,
hsa-mir-320b-2, hsa-mir-6734, hsa-mir-873, hsa-mir-6739, hsa-mir-22, hsa-mir-6733, hsa-mir-196b, hsa-mir-4498, hsa-mir-6165, hsa-mir-4473, hsa-mir-6802, hsa-mir-7843, hsa-mir-3978, hsa-mir-4480, hsa-mir-4438, hsa-mir-1238, hsa-mir-3680-1, hsa-mir-614, hsa-mir-6717, hsa-mir-6716, hsa-mir-589, hsa-mir-583, hsa-mir-6753, hsa-mir-3196, hsa-mir-620,
hsa-mir-1273c, hsa-mir-30a, hsa-mir-4768, hsa-mir-4525, hsa-mir-138-2, hsa-mir-6729, hsa-mir-6832, hsa-mir-4797, hsa-mir-6726, hsa-mir-3064, hsa-mir-577, hsa-mir-1306, hsa-mir-3120, hsa-mir-6842, hsa-mir-101-1, hsa-mir-5190, hsa-mir-3941, hsa-mir-6786, hsa-mir-4420, hsa-mir-4799, hsa-mir-4647, hsa-mir-4651, hsa-mir-6848, hsa-mir-1266, hsa-mir-1181,
hsa-mir-3192, hsa-mir-3973, hsa-mir-1233-1, hsa-mir-937, hsa-mir-4777, hsa-mir-4504, hsa-mir-4634, hsa-mir-3922, hsa-mir-4758, hsa-mir-6870, hsa-mir-6746, hsa-mir-105-1, hsa-mir-8077, hsa-mir-7157, hsa-mir-6812, hsa-mir-580, hsa-mir-6834, hsa-mir-6772, hsa-mir-5690, hsa-mir-6860, hsa-mir-6816, hsa-mir-3140, hsa-mir-3912, hsa-mir-3936, hsa-mir-609,
hsa-mir-4795, hsa-mir-6776, hsa-mir-4789, hsa-mir-4673, hsa-mir-6831, hsa-mir-4786, hsa-mir-1206, hsa-mir-3664, hsa-mir-7150, hsa-mir-3163, hsa-mir-3655, hsa-mir-148a, hsa-mir-6737, hsa-mir-4435-1, hsa-mir-3170, hsa-mir-548aa-2, hsa-mir-2467, hsa-mir-4639, hsa-mir-935, hsa-mir-6819, hsa-mir-6721, hsa-mir-3939, hsa-mir-6758, hsa-mir-6798, hsa-mir-6124,
hsa-mir-941-5, hsa-mir-4729, hsa-mir-4743, hsa-mir-595, hsa-mir-4685, hsa-mir-6818, hsa-mir-5094, hsa-mir-3194, hsa-mir-6723, hsa-mir-5095, hsa-mir-3179-4, hsa-mir-7-1, hsa-mir-1296, hsa-mir-4779, hsa-mir-1180, hsa-mir-8075, hsa-mir-578, hsa-mir-4535, hsa-mir-24-1, hsa-mir-664b, hsa-mir-630, hsa-mir-8072, hsa-mir-18a, hsa-mir-30d, hsa-mir-491,
hsa-mir-3130-2, hsa-mir-5091, hsa-mir-3138, hsa-mir-3652, hsa-mir-7703, hsa-mir-600, hsa-mir-559, hsa-mir-3942, hsa-mir-33b, hsa-mir-4517, hsa-mir-744, hsa-mir-6843, hsa-mir-4725, hsa-mir-3116-1, hsa-mir-4447, hsa-mir-1199, hsa-mir-6780a, hsa-mir-4653, hsa-mir-4714, hsa-mir-551a, hsa-mir-5691, hsa-mir-4748, hsa-mir-6770-1, hsa-mir-6846, hsa-mir-3677,
hsa-mir-4274, hsa-mir-556, hsa-mir-548ah, hsa-mir-8073, hsa-mir-4695, hsa-mir-6805, hsa-mir-29b-1, hsa-mir-21, hsa-mir-942, hsa-mir-5047, hsa-mir-5008, hsa-mir-4323, hsa-mir-564, hsa-mir-548p, hsa-mir-6515, hsa-mir-624, hsa-mir-3651, hsa-mir-6839, hsa-mir-4304, hsa-mir-4326, hsa-mir-6836, hsa-mir-4749, hsa-mir-579, hsa-mir-5585, hsa-mir-671,
hsa-mir-6872, hsa-mir-6793, hsa-mir-550a-3, hsa-mir-125a, hsa-mir-4747, hsa-mir-550a-2, hsa-mir-6858, hsa-mir-7974, hsa-mir-6815, hsa-mir-4750, hsa-mir-635, hsa-mir-4295, hsa-mir-7851, hsa-mir-3692, hsa-mir-6826, hsa-mir-5688, hsa-mir-647, hsa-mir-6508, hsa-mir-28, hsa-mir-6888, hsa-mir-1247, hsa-mir-2110, hsa-mir-637, hsa-mir-608, hsa-mir-548d-1,
hsa-mir-585, hsa-mir-586, hsa-mir-6125, hsa-mir-3164, hsa-mir-210, hsa-mir-1253, hsa-mir-641, hsa-mir-6838, hsa-mir-324, hsa-mir-3609, hsa-mir-29c, hsa-mir-4534, hsa-mir-1291, hsa-mir-640, hsa-mir-4672, hsa-mir-590, hsa-mir-103a-1, hsa-mir-1273g, hsa-mir-4782, hsa-mir-378d-2, hsa-mir-6749, hsa-mir-3960, hsa-mir-4730, hsa-mir-1227, hsa-mir-4635,
hsa-mir-4804, hsa-mir-1290, hsa-mir-3173, hsa-mir-6824, hsa-mir-4423, hsa-mir-548j, hsa-mir-6859-3, hsa-mir-6893, hsa-mir-6779, hsa-mir-6719, hsa-mir-548am, hsa-mir-876, hsa-mir-6835, hsa-mir-375, hsa-mir-6501, hsa-mir-6790, hsa-mir-5692b, hsa-mir-199a-1, hsa-mir-8064, hsa-let-7g, hsa-mir-6511a-1, hsa-mir-6785, hsa-mir-3916, hsa-mir-4727, hsa-mir-191,
hsa-mir-548au, hsa-mir-1229, hsa-mir-6803, hsa-mir-2116, hsa-mir-6810, hsa-mir-1303, hsa-mir-5572, hsa-mir-4664, hsa-mir-6823, hsa-mir-548k, hsa-mir-3929, hsa-mir-621, hsa-mir-3657, hsa-mir-6854, hsa-mir-4287, hsa-mir-4655, hsa-mir-3909, hsa-mir-4676, hsa-mir-5193, hsa-mir-6827, hsa-mir-605, hsa-mir-455, hsa-mir-6865, hsa-mir-130a, hsa-mir-548at,
hsa-mir-6884, hsa-mir-96, hsa-mir-3122, hsa-mir-627, hsa-mir-3142, hsa-mir-3200, hsa-mir-1304, hsa-mir-34a, hsa-mir-6887, hsa-mir-4765, hsa-mir-15a, hsa-mir-544b, hsa-mir-17, hsa-mir-6791, hsa-mir-3181, hsa-mir-562, hsa-mir-597, hsa-mir-4654, hsa-mir-548s, hsa-mir-3621, hsa-mir-3197, hsa-mir-4680, hsa-mir-4760, hsa-mir-3179-1, hsa-mir-361,
hsa-mir-99b, hsa-mir-3199-2, hsa-mir-2277, hsa-mir-4771-2, hsa-mir-7109, hsa-mir-941-1, hsa-mir-6781, hsa-mir-636, hsa-mir-3137, hsa-mir-943, hsa-mir-143, hsa-mir-3132, hsa-mir-7106, hsa-mir-145, hsa-mir-548c, hsa-mir-6807, hsa-mir-548t, hsa-mir-2117, hsa-mir-6775, hsa-mir-7856, hsa-mir-3126, hsa-mir-658, hsa-mir-2278, hsa-mir-6847, hsa-mir-6837,
hsa-mir-3679, hsa-mir-3662, hsa-mir-1268b, hsa-mir-1277, hsa-mir-6859-1, hsa-mir-4449, hsa-mir-3165, hsa-mir-6866, hsa-mir-939, hsa-mir-4450, hsa-mir-708, hsa-mir-1254-1, hsa-mir-616, hsa-mir-7158, hsa-mir-4523, hsa-mir-4461, hsa-mir-5088, hsa-mir-26a-2, hsa-mir-203a, hsa-mir-6732, hsa-mir-505, hsa-mir-4281, hsa-mir-3688-2, hsa-mir-941-2, hsa-mir-4722,
hsa-mir-612, hsa-mir-3157, hsa-mir-4453, hsa-mir-1183, hsa-mir-4259, hsa-mir-3162, hsa-mir-922, hsa-mir-6767, hsa-mir-6830, hsa-mir-555, hsa-mir-6079, hsa-mir-4761, hsa-mir-4707, hsa-mir-5089, hsa-mir-3135a, hsa-mir-19b-1, hsa-mir-6748, hsa-mir-6784, hsa-mir-4644, hsa-mir-27b, hsa-mir-425, hsa-mir-4687, hsa-mir-2861, hsa-mir-4457, hsa-mir-7705,
hsa-mir-548b, hsa-mir-6800, hsa-mir-7976, hsa-mir-567, hsa-mir-149, hsa-mir-4796, hsa-mir-6829, hsa-mir-584, hsa-mir-6506, hsa-mir-769, hsa-mir-3153, hsa-mir-4427, hsa-mir-4470, hsa-mir-29b-2, hsa-mir-1914, hsa-mir-6825, hsa-mir-345, hsa-let-7c, hsa-mir-1285-1, hsa-mir-561, hsa-let-7i, hsa-mir-10b, hsa-mir-365b, hsa-mir-3619, hsa-mir-591,
hsa-mir-6504, hsa-mir-1288, hsa-mir-761, hsa-mir-1224, hsa-mir-1255a, hsa-mir-196a-2, hsa-mir-4785, hsa-mir-4769, hsa-mir-6804, hsa-mir-4668, hsa-mir-95, hsa-mir-1909, hsa-mir-4637, hsa-mir-6747, hsa-mir-5588, hsa-mir-548h-3, hsa-mir-1537, hsa-mir-571, hsa-mir-92b, hsa-mir-1307, hsa-mir-6764, hsa-mir-3133, hsa-mir-6509, hsa-mir-4642, hsa-mir-4500,
hsa-mir-198, hsa-mir-200c, hsa-mir-3175, hsa-mir-181a-2, hsa-mir-3198-1, hsa-mir-6794, hsa-mir-4738, hsa-mir-7706, hsa-mir-151a, hsa-mir-1281, hsa-mir-6736, hsa-mir-613, hsa-mir-3171, hsa-mir-30c-2, hsa-mir-93, hsa-let-7a-2, hsa-mir-6738, hsa-mir-4745, hsa-mir-1287, hsa-mir-4503, hsa-mir-625, hsa-mir-4526, hsa-mir-6814, hsa-mir-4479, hsa-mir-196a-1,
hsa-mir-4448, hsa-mir-499a, hsa-mir-4292, hsa-mir-6778, hsa-mir-1278, hsa-mir-5697, hsa-mir-3155a, hsa-mir-6822, hsa-mir-6820, hsa-mir-1207, hsa-mir-99a, hsa-mir-548ac, hsa-mir-4519, hsa-mir-3121, hsa-mir-101-2, hsa-mir-4800, hsa-mir-4671, hsa-mir-576, hsa-mir-765, hsa-mir-4440, hsa-mir-6783, hsa-mir-6741, hsa-mir-4787, hsa-mir-6752, hsa-mir-5687,
hsa-mir-6886, hsa-mir-449a, hsa-mir-4726, hsa-mir-6891, hsa-mir-601, hsa-mir-5006, hsa-mir-6511b-2, hsa-mir-6513, hsa-mir-6861, hsa-mir-4999, hsa-mir-6742, hsa-mir-5096, hsa-mir-6763, hsa-mir-6833, hsa-let-7d, hsa-mir-6743, hsa-mir-1539, hsa-mir-340, hsa-mir-941-4, hsa-mir-6505, hsa-mir-4728, hsa-mir-5579, hsa-mir-5682, hsa-mir-6514, hsa-mir-1305,
hsa-mir-5187, hsa-mir-7113, hsa-mir-30b, hsa-mir-548bb, hsa-mir-6750, hsa-mir-200b, hsa-mir-4755, hsa-mir-5699, hsa-mir-6769a, hsa-mir-3684, hsa-mir-6728, hsa-mir-3605, hsa-mir-4263, hsa-mir-659, hsa-mir-16-2, hsa-mir-3944, hsa-mir-6864, hsa-mir-1302-4, hsa-mir-6895, hsa-mir-4317, hsa-mir-6745, hsa-mir-6817, hsa-mir-1249, hsa-mir-449b, hsa-mir-4296,
hsa-mir-4669, hsa-mir-3653, hsa-mir-320a, hsa-mir-3610, hsa-mir-4451, hsa-mir-1178, hsa-mir-548n, hsa-mir-6844, hsa-mir-4306, hsa-mir-6773, hsa-mir-4691, hsa-mir-3160-1, hsa-mir-6084, hsa-mir-6883, hsa-mir-3128, hsa-mir-4706, hsa-mir-23b, hsa-mir-3607, hsa-mir-26b, hsa-mir-1293, hsa-mir-4499, hsa-mir-548o-2, hsa-mir-4522, hsa-mir-6853, hsa-mir-182,
hsa-mir-569, hsa-mir-103a-2, hsa-mir-638, hsa-mir-6857, hsa-mir-147b, hsa-mir-4742, hsa-mir-4640, hsa-mir-6840, hsa-mir-1226, hsa-mir-4720, hsa-mir-6727, hsa-mir-139, hsa-mir-4257, hsa-mir-921, hsa-mir-619, hsa-mir-6762, hsa-mir-484, hsa-mir-575, hsa-mir-6759, hsa-mir-4666a, hsa-mir-6889, hsa-mir-3189, hsa-mir-4320, hsa-mir-1284, hsa-mir-1343,
hsa-mir-6879, hsa-mir-3615, hsa-mir-3146, hsa-mir-3680-2, hsa-mir-4515, hsa-mir-155, hsa-mir-6516, hsa-mir-4659a, hsa-mir-200a, hsa-mir-146a, hsa-mir-6877, hsa-mir-4751, hsa-mir-4781, hsa-mir-6885, hsa-mir-3191, hsa-mir-6808, hsa-mir-4434, hsa-mir-6878, hsa-mir-767, hsa-let-7f-1, hsa-mir-4665, hsa-mir-141, hsa-mir-5003, hsa-mir-4744, hsa-mir-5587,
hsa-mir-3975, hsa-mir-6801, hsa-mir-4285, hsa-mir-607, hsa-mir-4452, hsa-let-7b, hsa-mir-766, hsa-mir-1200, hsa-mir-6873, hsa-mir-339, hsa-mir-6855, hsa-mir-2909, hsa-mir-4511, hsa-mir-6730, hsa-mir-603, hsa-mir-135b, hsa-mir-8066, hsa-mir-574, hsa-mir-6744, hsa-mir-4762, hsa-mir-106b, hsa-mir-4258, hsa-mir-644a, hsa-mir-1237, hsa-mir-1276,
hsa-mir-3127, hsa-let-7a-3, hsa-mir-632, hsa-mir-4633, hsa-mir-6760, hsa-mir-6133, hsa-mir-4310, hsa-mir-628, hsa-mir-6768, hsa-mir-6845, hsa-mir-2276, hsa-mir-187, hsa-mir-25, hsa-mir-33a, hsa-mir-6894, hsa-mir-548ar, hsa-mir-6777, hsa-mir-6871, hsa-mir-3920, hsa-mir-4774, hsa-mir-548f-1, hsa-mir-301b, hsa-mir-6874, hsa-mir-760, hsa-mir-1322,
hsa-mir-4753, hsa-mir-648, hsa-mir-383, hsa-mir-7854, hsa-mir-5009, hsa-mir-1228, hsa-mir-186, hsa-mir-6862-2, hsa-mir-4436b-1, hsa-mir-5581, hsa-mir-6075, hsa-mir-6876, hsa-mir-4441, hsa-mir-941-3, hsa-mir-4701, hsa-mir-4784, hsa-mir-1292, hsa-mir-3654, hsa-mir-6875, hsa-mir-5584, hsa-mir-4731, hsa-mir-4646, hsa-mir-7641-2, hsa-mir-6811, hsa-mir-877,
hsa-mir-4485, hsa-mir-130b, hsa-mir-551b, hsa-mir-3691, hsa-mir-6511b-1, hsa-mir-593, hsa-mir-4723, hsa-mir-3656, hsa-mir-1282, hsa-mir-5702, hsa-mir-1302-11, hsa-mir-3616, hsa-mir-301a, hsa-mir-1286, hsa-mir-6081, hsa-mir-6869, hsa-mir-8085, hsa-mir-3614, hsa-mir-1273f, hsa-let-7f-2, hsa-mir-3198-2, hsa-mir-4667, hsa-mir-5010, hsa-mir-4688, hsa-mir-98,
hsa-mir-8086, hsa-mir-3136, hsa-mir-4528, hsa-mir-6856, hsa-mir-100, hsa-mir-6771, hsa-mir-3917, hsa-mir-4424, hsa-mir-3139, hsa-mir-185
